# GO0048149 behavioral response to ethanol

Organism: Homo sapiens
Source: miEAA, miRWalk GO mature

microRNAs (6):
- hsa-let-7a-5p
- hsa-miR-124-3p
- hsa-miR-16-5p
- hsa-miR-192-5p
- hsa-miR-215-5p
- hsa-miR-335-5p
